MRIA9
Homo sapiens, Probes & Drugs

Targets (13):
- MAP2K4 (mitogen-activated protein kinase kinase 4): biochemical pActivity 6.08
- MAP4K5 (mitogen-activated protein kinase kinase kinase kinase 5): biochemical pActivity 6.68; cellular pActivity 4.89
- MELK (maternal embryonic leucine zipper kinase): biochemical pActivity 5.66
- NLK (nemo like kinase): biochemical pActivity 7.24; cellular pActivity 6.06
- PAK1 (p21 (RAC1) activated kinase 1): biochemical pActivity 6.24
- PAK2 (p21 (RAC1) activated kinase 2): biochemical pActivity 7.39
- PAK3 (p21 (RAC1) activated kinase 3): biochemical pActivity 6.85
- PKN3 (protein kinase N3): biochemical pActivity 5.85; cellular pActivity 5.17
- SIK1 (salt inducible kinase 1): biochemical pActivity 7.26; cellular pActivity 7.1
- SIK2 (salt inducible kinase 2): biochemical pActivity 7.32; cellular pActivity 7.24
- SIK3 (SIK family kinase 3): biochemical pActivity 7.66; cellular pActivity 8.1
- STK26 (serine/threonine kinase 26): biochemical pActivity 5.78; cellular pActivity 4.47
- TEK (TEK receptor tyrosine kinase): biochemical pActivity 5.51; cellular pActivity 5.22
